Organism: Pseudomonas aeruginosa PAO1
Source: Gene Ontology annotations
Aspect: biological process
Evidence codes: IMP mutant phenotype

Genes annotated directly (1):
- anr (transcriptional regulator Anr): involved in, IMP PMID:1787798

Further genes annotated to more specific terms (1):
PA0310

GO term: cellular response to decreased oxygen levels
Any process that results in a change in state or activity of a cell (in terms of movement, secretion, enzyme production, gene expression, etc.) as a result of a stimulus reflecting a decline in the level of oxygen.
Identifier: GO:0036294
Synonyms: cellular response to lowered oxygen levels
Parent terms: is a response to decreased oxygen levels; is a cellular response to oxygen levels
Child terms with annotated genes: cellular response to hypoxia (1)
